Organism: Schizosaccharomyces pombe
Source: Gene Ontology annotations
Aspect: cellular component
Evidence codes: IBA biological aspect of ancestor; IDA direct assay; IEA electronic annotation

Genes annotated directly (1):
- cts1 (CTP synthase Cts1): is active in, IDA PMID:31611173; IBA | located in, IEA

GO term: cytoophidium
A filamentous, membrane-less subcellular structure composed primarily of polymerized metabolic enzymes, most notably cytidine triphosphate synthase (CTPS). Cytoophidia are evolutionarily conserved structures found across archaea, bacteria, and eukaryotes.
Identifier: GO:0097268
Parent terms: is a supramolecular fiber
